GO term: positive regulation of neuron migration
Species: Xenopus tropicalis
Database: Gene Ontology annotations
Description: Any process that activates or increases the frequency, rate or extent of neuron migration.
Identifier: GO:2001224
Synonyms: positive regulation of neuron chemotaxis; positive regulation of neuronal migration
Parent terms: is a positive regulation of cell migration; is a regulation of neuron migration
Regulates: positively regulates neuron migration
Aspect: biological process
Evidence codes: IBA biological aspect of ancestor

Genes annotated directly: involved in, IBA (4):
nsmf, shtn1, LOC108645698, sema6a
